Organism: Mus musculus
Source: Alliance of Genome Resources disease annotations
Evidence codes: IEA electronic annotation

Associated genes (1):
- Psmb4 (proteasome (prosome, macropain) subunit, beta type 4): implicated via orthology, IEA based on PSMB4 (Hsa)

Disease: proteosome-associated autoinflammatory syndrome 3
An autosomal recessive syndrome with onset in early infancy. Affected individuals present with nodular dermatitis, recurrent fever, myositis, panniculitis-induced lipodystrophy, lymphadenopathy, and dysregulation of the immune response, particularly associated with abnormal type I interferon-induced gene expression patterns. (OMIM)
Identifier: DOID:0060916
Synonyms: PRAAS3; proteosome-associated autoinflammatory syndrome 3, digenic; PSMB4-RELATED CONDITION
Parent terms: is a autosomal recessive disease; is a proteasome-associated autoinflammatory syndrome; is a digenic disease
